Organism: Canis lupus familiaris
Source: Gene Ontology annotations
Aspect: biological process
Evidence codes: IBA biological aspect of ancestor; IEA electronic annotation

Genes annotated directly (2):
- SOX9 (SRY-box transcription factor 9): involved in, IBA; IEA
- PTPRZ1 (protein tyrosine phosphatase receptor type Z1): involved in, IBA

Genes annotated directly: involved in, IEA (7):
VTN CADM4 SHH CDK5 MIOS SLC8A3 OLIG2

Further genes annotated to more specific terms (15):
- B4GALT5 (beta-1,4-galactosyltransferase 5)
- CLU (clusterin)
- EIF2B1 (eukaryotic translation initiation factor 2B subunit alpha)
- EIF2B2 (eukaryotic translation initiation factor 2B subunit beta)
- EIF2B5 (eukaryotic translation initiation factor 2B subunit epsilon)
- FA2H (fatty acid 2-hydroxylase)
- GPM6B (glycoprotein M6B)
- MYRF (myelin regulatory factor)
- OLIG1
- PLP1 (proteolipid protein 1)
- PRDM8 (PR/SET domain 8)
- SOX10 (SRY-box transcription factor 10)
- TENM4 (teneurin transmembrane protein 4)
- TGFB1 (transforming growth factor beta 1)
- ZNF488 (zinc finger protein 488)

GO term: oligodendrocyte differentiation
The process in which a relatively unspecialized cell acquires the specialized features of an oligodendrocyte. An oligodendrocyte is a type of glial cell involved in myelinating the axons of neurons in the central nervous system.
Identifier: GO:0048709
Parent terms: is a glial cell differentiation; part of central nervous system development
Child terms with annotated genes: oligodendrocyte development (17); oligodendrocyte cell fate commitment (1)
